GO term: temperature homeostasis
Species: Gallus gallus
Database: Gene Ontology annotations
Description: A homeostatic process in which an organism modulates its internal body temperature.
Identifier: GO:0001659
Synonyms: thermoregulation
Parent terms: is a multicellular organismal-level homeostasis
Child terms with annotated genes: circadian temperature homeostasis (2); adaptive thermogenesis (11)
Aspect: biological process
Evidence codes: IBA biological aspect of ancestor; IEA electronic annotation; ISS sequence or structural similarity

Genes annotated directly (2):
- HCRT (hypocretin neuropeptide precursor): involved in, IBA
- STAT3 (signal transducer and activator of transcription 3): involved in, ISS

Genes annotated directly: involved in, IEA (6):
CIDEA FTO MC5R NAPEPLD SQSTM1 TRPM2

Further genes annotated to more specific terms (13):
OMA1, FAM210A, HNRNPU, TNFRSF11A, SCT, ALPL, S100B, APPL2, TRPV4, PM20D1, SORL1, NR1D1, ZBTB7B
